Organism: Canis lupus familiaris
Source: Gene Ontology annotations
Aspect: molecular function
Evidence codes: IBA biological aspect of ancestor; IEA electronic annotation

Genes annotated directly: enables, IEA (21):
- NR1D1 (nuclear receptor subfamily 1 group D member 1)
- HDAC6 (histone deacetylase 6)
- EHMT2 (euchromatic histone lysine methyltransferase 2)
- HIF1A (hypoxia inducible factor 1 subunit alpha)
- MTF2
- HDAC1 (histone deacetylase 1)
- EZH2 (enhancer of zeste 2 polycomb repressive complex 2 subunit)
- ESR1 (estrogen receptor 1)
- STK36 (serine/threonine kinase 36)
- HDAC3 (histone deacetylase 3)
- SMAD4 (SMAD family member 4)
- THAP7 (THAP domain containing 7)
- ZBTB7A (zinc finger and BTB domain containing 7A)
- TCF7L2
- ZBTB16 (zinc finger and BTB domain containing 16)
- LEF1 (lymphoid enhancer binding factor 1)
- PHF1 (PHD finger protein 1)
- CTNNB1 (catenin beta 1)
- SIX3 (SIX homeobox 3)
- PBX1 (PBX homeobox 1)
- PHF12 (PHD finger protein 12)

Genes annotated directly: enables, IBA; IEA (4):
FAM89B, PER1, PER2, PER3

GO term: transcription corepressor binding
Binding to a transcription corepressor, a protein involved in negative regulation of transcription via protein-protein interactions with transcription factors and other proteins that negatively regulate transcription. Transcription corepressors do not bind DNA directly, but rather mediate protein-protein interactions between repressing transcription factors and the basal transcription machinery.
Identifier: GO:0001222
Parent terms: is a transcription coregulator binding
